citrate-L-glutamate ligase activity
Mus musculus, Gene Ontology annotations

Catalysis of the reaction: ATP + citrate + L-glutamate = ADP + phosphate + beta-citryl-L-glutamate.

Identifier: GO:0072591
Parent terms: is a ligase activity, forming carbon-nitrogen bonds
Aspect: molecular function
Evidence codes: IBA biological aspect of ancestor; IDA direct assay

Genes annotated directly (1):
- Rimklb (ribosomal modification protein rimK-like family member B): enables, IDA PMID:20643647; IBA
